GO term: neurotransmitter receptor regulator activity
Species: Rattus norvegicus
Database: Gene Ontology annotations
Description: A molecular function that directly (via physical interaction or direct modification) activates, inhibits or otherwise modulates the activity of a neurotransmitter receptor. Modulation of activity includes changes in desensitization rate, ligand affinity, ion selectivity and pore-opening/closing.
Identifier: GO:0099602
Parent terms: is a signaling receptor regulator activity
Child terms with annotated genes: acetylcholine receptor regulator activity (19)
Aspect: molecular function
Evidence codes: IMP mutant phenotype

Genes annotated directly (1):
- Ptk2b (protein tyrosine kinase 2 beta): enables, IMP PMID:11239437

Further genes annotated to more specific terms (19):
Agrn Cdk5 Ly6al1 Ly6e Ly6g6d Ly6g6e Ly6h Ly6i Lynx1 Lypd1 Lypd6 Lypd6b Pate1 Pate14 Pate14l1 Pate4b Slurp1 Slurp2 Tmem35a
